# ANAPC15

Organism: Homo sapiens
Source: miEAA, miRTarBase mature

microRNAs (2):
- hsa-miR-192-5p
- hsa-miR-215-5p
